GO term: mitotic DNA replication
Species: Homo sapiens
Database: Gene Ontology annotations
Description: Any nuclear DNA replication that is involved in a mitotic cell cycle.
Identifier: GO:1902969
Synonyms: DNA replication involved in S phase involved in mitotic cell cycle; DNA replication involved in S-phase involved in mitotic cell cycle; mitotic cell cycle DNA replication; mitotic nuclear cell cycle DNA replication
Parent terms: is a nuclear DNA replication; is a mitotic cell cycle process
Child terms with annotated genes: mitotic DNA replication initiation (5); mitotic DNA replication preinitiation complex assembly (1); DNA strand elongation involved in mitotic DNA replication (1); mitotic pre-replicative complex assembly (1); Okazaki fragment processing involved in mitotic DNA replication (1); DNA synthesis involved in mitotic DNA replication (1); mitotic DNA replication maintenance of fidelity (2); mitotic DNA-templated DNA replication (1)
Aspect: biological process
Evidence codes: IBA biological aspect of ancestor; IDA direct assay

Genes annotated directly (2):
- PCNA (proliferating cell nuclear antigen): involved in, IDA PMID:24939902
- MCM6 (minichromosome maintenance complex component 6): involved in, IBA

Further genes annotated to more specific terms (12):
MCM3, GINS1, MCM4, CDC45, MCM2, RAD51, CDT1, LIG1, RECQL5, POLA1, TK1, BRCA2
